Organism: Homo sapiens
Source: Enrichr library Rummagene signatures
Set type: gene sets mined from supplementary tables of open-access papers
Resource: https://rummagene.com/

Labelled down (183):
EEF1G, ALDOC, NOP53, RPL29, DEFB1, ABCC3, ZDHHC11B, NFAM1, RNF215, LPAR2, SERPINA1, CCN2, ANKRD24, UPK3BL1, P2RX1, BEND3, S100A9, EPAS1, PARN, SEC16B, RPS19, A4GALT, THEM6, PBXIP1, GABRE,
ELANE, FOXH1, PIP5KL1, CLSTN3, FBP1, RIPOR1, EPHB1, SAA1, MUC1, DENND1C, TPT1P8, PLXNB1, MS4A3, CDK18, CCDC102A, ATOSB, SGSM2, PLCB2, SERPING1, RASGRP2, PALD1, RAP1GAP2, APLP2, TMEM9, DLX3,
CELSR2, MMP15, RNASET2, RPS18, LUM, OPHN1, MOSPD3, PCOLCE, LTC4S, TPT1, IGFBP2, MNMIP1, G0S2, ABAT, LMTK3, ZNF784, NCKAP5L, ITGAX, RPS24, RPL23, RPL34, FGD3, BCORL1, RPS4X, COL1A2,
CCDC9B, NOL10, HK3, FAM120B, ZNF710, CLTA, DENND6B, NCAM2, FSTL3, SLC35D2, CFD, RPS16, CCDC88B, PHF1, EBI3, ARRDC4, BRME1, NLGN2, OLFML3, S1PR2, SLC40A1, F13A1, RPS6, HYAL3, COL7A1,
TFAP2E, PLEKHG4, AOC1, RNASE2, RPL13A, RPL39, PLBD2, MMP2, MTOR, ATP2A3, TCIRG1, ALOX5, ARAP1, CD74, RPL31, GBA1, PRTN3, ZNF664, CST3, RNASE3, WNT7B, PFDN5, NPTX1, OPRL1, RPS28,
SFT2D3, PRAM1, SAA2, PICK1, RPL18A, TP53INP2, PUDP, CDA, MTARC1, ABCF3, CRACDL, SLPI, ADAM11, S100A4, SLC35H1, CD37, DENND2A, FCGRT, CNRIP1, ITM2C, MPO, MXD4, ANKRD13D, PTAFR, NCF4,
RPL3, ZNF629, CTSG, PIGZ, PRPF8, STXBP1, COQ8A, PTGDS, MAP2K5, ZNF467, STING1, H2BC13, TGM4, TBKBP1, ARAP3, ZDHHC11, CYP27A1, NFE2, S100A8, YPEL3, PRDX5, COL4A5, PTP4A3, TRAPPC6A, HLA-DRA,
NHEJ1, SEZ6L2, RPS13, COL9A2, RPS9, ARHGAP4, SOX12, PLD3

Set: PMC5903287-NIHMS956886-supplement-Table 2.xls-THP3 THP4 Cds Exp Down-Gene
Study: PMC5903287
